Gene set: GOBP_DEVELOPMENTAL_GROWTH
Species: Homo sapiens
Database: MSigDB 2026.2.Hs, GO biological process
Description: developmental growth
Exact source: GO:0048589

Members (390):
ABHD17A ABL1 ACACB ACTN3 ACVR1C ADAM15 ADCY10 ADNP ADPRHL1 AGR2 AGRN AKAP6 AKIRIN1 ALCAM AMH ANAPC2 ANXA1 APOA5 APOD APOE APP ARHGAP4 ARIH2 ASCL3 ATF2
AUTS2 BASP1 BBS2 BCL11A BDNF BIN3 BLOC1S6 BMP10 BMP4 BMPR1A BMPR1B BMPR2 BSG C9orf72 CACNG7 CAPN3 CAV3 CCN3 CCNB1 CD36 CD81 CD9 CDH1 CDH2 CDK1
CDK5 CDKL3 CDKL5 CDKN1A CDKN1B CER1 CFL1 CFLAR CHRNA1 CHRND CLASP2 CLDN18 CLSTN3 COBL COL3A1 COX8A CPNE1 CPNE5 CPNE6 CPNE8 CPNE9 CPQ CTDP1 CTDSPL2 CTNNB1
CTTN CXCL12 CYFIP1 CYFIP2 DAG1 DCAF13 DCC DCLK1 DDR2 DHH DIP2B DIPK2A DISC1 DLL1 DMBX1 DMD DNM2 DSCAM DUSP10 DUSP6 EDN1 EDN2 EDN3 EDNRA EFHC2
EFNA5 EIF2AK4 EP300 EPHA7 EPPK1 ERBB4 EREG EVC EYS EZR FBLN5 FBXO45 FES FGF1 FGF10 FGF13 FGF2 FGF7 FGFR2 FGFR3 FLRT1 FLRT3 FOXL2 FOXP1 FTO
FZD9 G6PD GAP43 GAS1 GATA4 GDF15 GDI1 GH1 GHR GHRH GHRHR GHRL GHSR GLI1 GLI2 GNAS GOLGA4 GSK3A GSK3B GUCA2B HDGFL2 HOXA11 IER3IP1 IGF1 IGF2
IGFBP1 IMPACT INSR ISLR ISLR2 ITGA4 ITSN2 JUP KCNK2 KDF1 KIAA0319 KIF26B KLK6 KMT2D KRAS L1CAM LARGE1 LATS1 LATS2 LEP LEPR LHX1 LIMK1 LIN7A LIN7B
LIN7C LLPH LRP4 MACF1 MAG MAP1B MAP2 MAP3K13 MAPK1 MAPT MBD5 MCUB MDK MEF2C MEGF8 MEIS1 MESP1 MFSD2A MIR1-1 MIR195 MIR199A1 MIR199B MIR19A MIR19B1 MIR200B
MIR204 MIR208A MIR222 MIR23A MIR24-1 MIR25 MIR29B1 MIR509-1 MIR548C MIR590 MIR873 MSTN MT3 MUL1 MUSK MUSTN1 MYCBP2 MYF6 MYMX MYOD1 MYOZ1 NACA NBN NDRG4 NEDD4L
NINJ1 NINJ2 NIPBL NKD1 NLGN3 NLGN4X NOG NOTCH1 NPPA NPPC NPR2 NPY NR5A2 NRCAM NRG1 NRN1 NRN1L NRP1 NRP2 NTN1 OLFM1 OSTN P2RX5 PAFAH1B1 PAK1
PDLIM5 PDZD11 PIM1 PLAA PLCB1 PLEC PLS1 PLXNA3 PLXNA4 POR POSTN POU4F2 PPARA PPARD PPIB PPP2R3A PPP3CA PPP3CB PRICKLE1 PRKG1 PRKN PROX1 PSAP PTCH1 PTEN
PTGFRN PTN PTPN12 PTPRS PUM2 RAB21 RARG RASAL1 RASAL2 RBP4 RBPJ RGMA RGS2 RGS4 RIMS1 RIMS2 RNF157 RNF6 RTN4 RTN4R RUFY3 RUNX1 S100B S1PR1 SALL1
SELENON SEMA3A SEMA3F SEMA3G SEMA4D SEMA5A SEMA5B SEMA6C SEMA6D SEMA7A SH3GL2 SH3PXD2B SHTN1 SIN3A SIX1 SIX4 SKI SKP1 SLC23A2 SLC39A12 SLC6A4 SLC9A6 SLIT1 SLIT2 SLIT3
SMAD7 SMO SMURF1 SNX32 SOD1 SORBS2 SOX15 SOX9 SPAAR SPP1 SSNA1 ST8SIA2 STAT5A STAT5B STC1 STIL STRA6 SYT1 SYT17 SYT2 SYT3 SYT4 TBX2 TBX20 TBX5
TEC TGFB2 TGFBR1 TGFBR3 TMEM108 TMEM182 TNFAIP6 TNN TOMM70 TP73 TRIM46 TRPC5 TRPV2 TSC22D4 TSKU TWF2 ULK1 ULK2 UNC13A USP9X VEGFA VGLL4 VIL1 VIM VPS54
WASF1 WDR11 WNT7B WT1 WWC1 WWC2 WWC3 XIRP1 YAP1 YY1 ZFPM2 ZFYVE27 ZNF830 ZP3 ZPR1
